Eukaryotic Translation Elongation
Rattus norvegicus, Reactome, Enrichment Map gene sets

Identifier: 10184439
Note: members projected from human orthologs

Genes (5):
Eef1a1, Eef1b2, Eef1d, Eef1g, Eef2
